Gene list: intermediate stratum of TSPaA
Species: Mus musculus
Database: Enrichr library Allen Brain Atlas
Set type: genes expressed above or below the brain average in a brain structure
Resource: http://www.brain-map.org/

Up-regulated or higher (301):
Mlc1, Hnrnpd, Kansl1, Dhcr7, Erp29, Kprp, Il20, Mrpl32, Hycc1, Ccn4, Nr5a1, G6pc1, Slc16a10, Disp3, Ube2q2, Rbbp8, Slc5a2, Prpsap1, Entpd1, Pkd1l1, Spint1, Mogat2, Klhl15, Ddx39b, Adam28,
Cxcl10, Aadac, Magel2, Spint2, Pmch, Tars1, Hoxa10, Odad4, Gnai2, Grap2, Mapkap1, Kiss1r, Cdh4, Sdsl, Prkd3, Tspan10, Dgkg, Anxa13, Hdc, Itgb6, Rnf139, Adamts18, Nenf, Lgals2, C1galt1,
Slc4a1, Igf2bp1, Pcsk1, Tmem128, Ears2, Pcyox1, Thsd1, Coq8b, Efhd1, Ikzf1, Rbbp6, Ecel1, Hes7, Sgpp1, Efna2, Sell, Chd1, Rasgrf2, Mfap2, Gabrq, Btg3, Tril, Ccnj, Nab2, Tubal3,
Hnf4a, Calcr, Adcyap1, Rnpc3, Cd86, Panx3, Nupr1, Mtmr10, Mpo, Grhl2, Vps11, HIST1H2BI, Nol3, Cog2, Morn1, Rtl3, Il4, Sass6, Krt8, Arhgap36, Retn, Fbxo10, Igbp1, Ripply3, Akr1b10,
Rab27a, Slc17a2, Hemgn, Hsd17b13, Gtf2h1, Insl5, Dapk2, KIAA0895, Pdik1l, Tmprss11d, Slc29a3, Rmi1, Spink5, Brd3, Golga5, Hdac7, Masp2, Usp11, Tmem190, Get1, Ifitm3, P2rx2, Cst11, Nlrx1, Arr3,
Cldn22, Accs, Slc67a1, Islr, C9ORF152, Daxx, Cdk20, Gsta3, P3h3, Ascl2, C5ORF42, Nlrp5, Kazn, Scara5, Clrn3, Esyt3, Zbtb5, Meig1, Peg10, Dio2, Mypn, Smpd2, Glod5, Tmem176a, Marco,
Ifit1bl2, Cdhr2, F2, Oxt, Mlana, Art4, Gpc3, Ttll12, Rftn1, Aspn, Slc43a1, Nfkbid, Jmjd8, Dcxr, Vangl2, Arl6, Cln3, Mgam, Ddx19b, Golph3l, Tex28, Shq1, Map3k15, Oxnad1, UGT2B10,
Lrrc42, Taf12, Rpl3l, Ccdc78, Il27ra, Cd320, Cd8b1, Hook3, Arg1, Gpr85, Bcl2l10, Mettl22, Exosc7, Recql5, Degs2, Kmt5c, Ube2t, Gtf3c5, Peli1, Tnfrsf11b, Slc5a12, Pkhd1, Aldoc, Fezf1, Prrc2b,
Umod, Plscr1, Dppa4, Acp2, Frmpd2, Cul7, Smtn, Cct6b, Gpr101, Zfp598, Gpx3, Itih3, Rpp21, Mesd, Poldip3, Or56a4, Csn2, Hoxd10, Sod3, Tmprss11a, Castor1, Cnot10, Rxfp3, Zan, Ctss,
Slamf1, Cpa1, Abcc9, ZNF267, Colec11, Cnn2, SLC22A24, Muc13, Drc10, Zfp346, Cyp26a1, Dnase2a, Pomc, Camsap1, Htr3b, Myoz1, Mageb16, Vps13c, Rbmx2, Arl5b, Dync2h1, Esr1, Galnt1, Smc5, Daam1,
Sigirr, Gpr149, Ints9, Fam53a, Ngb, Otp, Rlbp1, Chrm5, Alppl2, Cep120, Zscan10, Mmrn1, Sft2d2, Gal, Hap1, Ap4m1, Aga, Abcb4, Vip, Camp, Gabrp, Ifne, Qrfp, Adamts1, Atg10,
Cep295nl, N4bp2l1, Coq4, Nipsnap3a, Lair1, Tmed4, Stag3, Ltf, Amhr2, Avp, Mttp, Tbc1d10c, SULT1C3, Alkbh8, Atoh1, Atp13a4, Sult1b1, Amacr, SERPINA1, Foxb1, Pcdhb2, C11ORF85, Myl12b, Zbp1, Slc5a11,
Rev3l

Down-regulated or lower (300):
Fut2, Taf1b, Kcnj11, Wrn, Kcnd1, Ccdc85b, Slc45a1, Plaa, Tlk1, Stk39, Rab3ip, Rpia, Trim23, Nhlrc1, Hdx, Acsl4, Zfp629, Nudt19, Pcdhb8, KIAA1522, Panx2, Slc6a8, Jrkl, Zfp212, Atp13a1,
Dhx37, Impa1, Ccdc91, Rps19bp1, Tg, Ppp1r3d, Plpbp, Hexa, Snx17, Eif4e2, Coq10a, Fiz1, Atg12, Rhobtb1, ZNF266, Kif3c, Kdm3b, LOC101928220, Pih1d1, Trnp1, Psmc1, Tfip11, Ctnna2, Map1lc3a, Klhl38,
Eaf1, Scube2, BOD1L1, Anxa11, Clec4d, Zfp609, Map3k13, Vav2, Egln3, Diaph1, Zzz3, Bag5, C3ORF33, Pccb, Acox3, Nrk, C3ORF17, Fut9, Ube2g1, Ptcd3, Atg16l1, C1ORF27, Purg, Mix23, Ddx18,
Anks1, Lipe, Mfap3l, Atp5mg, Scin, Fn3k, Coil, Rabep1, Sf3b4, Ankrd34c, Ibsp, Nkiras1, Lsm14b, Yif1b, Stx8, Ndufv1, Smchd1, Srsf4, Pgs1, Selenoi, Tceal5, Stxbp4, F7, Ccdc43, Scn8a,
Tk2, Jak1, Wars1, Casc3, Dhx38, Tradd, Polg, Egr2, Ehd3, Wtap, Gtf2h5, Dstyk, Sgpl1, Akr1e1, Ppargc1b, Arhgef37, Asb13, Rb1cc1, Mre11a, Lats2, Or51a7, TMEM110-MUSTN1, Tbx20, Gls2, Ttc39b,
Vgll3, Mccc1, Nploc4, Sec23a, Pygo2, Slc25a47, Trak1, Kcnc3, Glt1d1, Ikbkg, Eif4b, Gnb5, Tmem216, Trp53inp2, Krt77, Mgat3, Mark1, Gmppa, Bcor, Krt16, Ppp4r2, Ythdf1, Trnau1ap, Gpr158, Crb2,
Fbxw7, Irag2, Pdrg1, C12ORF5, Cerk, Nsmce2, Bud13, Ipo7, Kpna2, Asap1, Wdr17, Khdc4, Otop2, Rai1, KIAA1217, Tnk2, Snx32, Xtbd1, Akap6, Kbtbd7, C7ORF26, Lman2, Atp6v1g1, Sack1d, Ctr9,
Htr2b, Robo3, Rwdd1, Lrp12, Gnal, Cog6, Scrt1, Rhoa, Syt7, Dda1, Prpf40b, Ncapd3, Napg, Cldn14, Reep1, Arhgap10, Ndufb2, Acat2, Soat1, Edem3, Coq3, Dazap2, Cep164, Ndc80, Psme4,
Coq8a, C11ORF95, Vax2, Mllt6, Lgi2, Polr2j, Larp4, Mrps18a, Nfic, Rgs7bp, Efr3a, Ttc9, Rab4a, Armc6, Fgf21, Rab11fip5, Mrpl49, Prss36, C18ORF32, Mob4, Rapgef2, Cacng7, Zkscan6, Tank, Osbp,
Fbxo33, Rps6ka3, Lrrtm3, Dixdc1, Jmjd6, Ptpre, Exoc3l, Pitrm1, Ccdc66, Blm, Igf1r, Rnf166, Pdcd10, Stbd1, Eef1akmt1, Mapk13, C14ORF2, Cdk16, Ogdhl, Ppp1r2, Mcf2, Fmo3, Prdm2, Smc1a, Arhgef11,
Trim37, Wdtc1, Inpp5j, Slc35c1, Myo1e, Asxl1, Paqr9, Frmpd4, Sclt1, Hectd1, C19ORF10, Bdp1, Eno1, Sgf29, Cpeb3, Nln, EIF2S3, Notch1, Vps25, Krt222, C11ORF87, Rassf5, C2ORF43, Zc3h7b, Abcg1,
Trim14, C6ORF47, Prrt3, Zc3hav1l, Apol8, Scn4b, Ptk7, Ltb, Orc2, Nceh1, Zkscan3, Dnaaf10, Pebp1, Flt4, Lama5, Cyp2s1, Mrs2, Acer2, Ap1g2, Bms1, KIAA0391, Ndufab1, Pdhx, Timm10, Med26
